Organism: Homo sapiens
Source: miEAA, GO Annotations indirect mature

microRNAs (39):
hsa-miR-1293, hsa-miR-136-5p, hsa-miR-140-3p, hsa-miR-148b-5p, hsa-miR-17-5p, hsa-miR-1827, hsa-miR-1910-3p, hsa-miR-2467-3p, hsa-miR-3180-5p, hsa-miR-3192-5p, hsa-miR-34b-3p, hsa-miR-3612, hsa-miR-3614-5p, hsa-miR-363-5p, hsa-miR-3929, hsa-miR-4251, hsa-miR-4257, hsa-miR-4277, hsa-miR-4303, hsa-miR-4329, hsa-miR-4478, hsa-miR-4483, hsa-miR-4722-5p, hsa-miR-485-5p, hsa-miR-490-3p,
hsa-miR-539-5p, hsa-miR-593-5p, hsa-miR-6165, hsa-miR-650, hsa-miR-6500-3p, hsa-miR-6511a-5p, hsa-miR-6745, hsa-miR-6756-5p, hsa-miR-6761-5p, hsa-miR-6766-5p, hsa-miR-6874-3p, hsa-miR-6884-5p, hsa-miR-7851-3p, hsa-miR-891a-3p

microRNA set: positive regulation of endoplasmic reticulum stress-induced eIF2 alpha dephosphorylation (GO:1903917)
